Organism: Rattus norvegicus
Source: Rat Genome Database, Mammalian Phenotype annotations

Genes whose perturbation gives this phenotype (1):
- Gla (galactosidase, alpha): PMID:29979634

Phenotype: increased tongue size
greater size the mobile mass of muscular tissue and surrounding epithelial tissue occupying the cavity of the mouth and forming part of the floor
Identifier: MP:0009906
Synonyms: enlarged tongue; macroglossia; megaglossia
Parent terms: is a abnormal tongue morphology
